Organism: Homo sapiens
Source: miEAA, miRTarBase mature

microRNAs (1):
- hsa-let-7a-5p

microRNA set: CAND2
